Phenotype: dilated hair follicle
Species: Mus musculus
Database: Mouse Genome Informatics, Mammalian Phenotype annotations of single-gene genotypes
Description: the luminal space of one or more of the hair follicles is increased in volume or area, sometimes with an increase of contained fluid or sebum
Identifier: MP:0010699
Synonyms: dilated hair follicles; distended hair follicle; distended hair follicles; hair follicle dilation
Parent terms: is a abnormal hair follicle morphology
Child terms with annotated genes: dilated hair follicle infundibulum (3)

Genes whose perturbation gives this phenotype (6):
- Awat2 (acyl-CoA wax alcohol acyltransferase 2): Awat2<tm1.2Golc>/Awat2<tm1.2Golc> PMID:32851726; Awat2<tm1.2Golc>/Y PMID:32851726
- Card14 (caspase recruitment domain family, member 14): Card14<em1Maak>/Card14<+> PMID:39159782
- Cd109 (CD109 antigen): Cd109<tm1Mat>/Cd109<tm1Mat> PMID:22846721
- Hr (Hr, lysine demethylase and nuclear receptor corepressor): Hr<USP>/Hr<USP> PMID:15665986; Hr<rh>/Hr<rh> PMID:8103276; Hr<rh-10J>/Hr<rh-10J>
- Mpzl3 (myelin protein zero-like 3): Mpzl3<rc>/Mpzl3<rc> PMID:15482472
- Vdr (vitamin D (1,25-dihydroxyvitamin D3) receptor): Vdr<tm1Ska>/Vdr<tm1Ska> PMID:11851870; Vdr<tm1Mbd>/Vdr<tm1Mbd> PMID:9275211

Further genes annotated to more specific terms (2):
- Acer1 (alkaline ceramidase 1)
- Zdhhc21 (zinc finger, DHHC domain containing 21)
